Transcription factor: ZXDA (zinc finger X-linked duplicated A)
Species: Homo sapiens
Database: ChEA3 tissue library, skin
Content: genes co-expressed with the factor in samples of this tissue

Co-expressed genes (299):
MRPL40P1 RP11-678B3.1 MTND5P25 H2BP6 CTD-2336H13.1 NXT1P1 EEF1DP6 RP11-703I16.3 FSCN1P1 TBC1D3P1 RP11-214K3.25 KLHL11 NCKAP1 RP11-680G24.4 GNPTAB KB-226F1.4 DOK2 CTC1 TP53TG3E TMC5 HTATSF1P1 FBXL17 RPL23AP68 RPL12P4 CDC42SE1
RP11-479I16.2 HNRNPA3P10 RP3-336K20__B.2 RP4-569D19.5 CASTOR2 ADRB1 AC009963.4 AC091493.1 HES7 MIA2 AFF4 RLIM LRRC4C OR2C3 DPP9 MCL1 FZD9 SLC60A2P1 RP11-820K3.2 RPS23P1 YAP1 USF1 HMGN1P14 CFAP157 KHNYN
RAB12 TMED7-TICAM2 HINT3 ATRN SLC25A48 OR7E126P RP5-827C21.1 RPS2P45 TRIM41 SCUBE1 AHNAK2 CCNC ZC2HC1C NIBAN1 ADAM17 SAMD13 RPS3AP46 AMFR TCF20 CMTM4 MRPL42P2 SHROOM1 CELF5 STAG2 ARHGEF12
ARHGAP21 MYO3B UBQLN1 PPP3R1 PARD3 ZXDB KDM1B CERS6 NPC1 SIAE IGHEP2 ADCY9 LMO3 SPIRE1 FAM168B ARHGAP44 GDE1 SMURF1 CDKL1 MYO1B ZNF652 KLF15 CCDC9 H2AC21 RNASE10
ANKRD13D SPRED2 ARHGAP35 TRIP12 EGFR MICAL2 RC3H2 KAT8 SULT1A1 ZNF75A CAMSAP2 C11orf42 MET EMX2 ZNF66 ESYT2 RP11-158L12.2 FRS3 LRRC37A PRMT3 SEMA3C HNF1B PPARA AGFG1 ITPR3
JOSD1 GCM1 DDX6 FBXO28 PICALM ERRFI1 PFN4 PTPN11 RPS6KA3 CTD-2024I7.1 YME1L1 LEMD2 RP5-928E24.4 PCNX2 ATXN1L JUN FAF1 ARHGAP5 FBXW11 PDS5A VEGFA ZFYVE9 HBEGF AC004381.8 ITGAV
NUDT4B NUDT4P2 XPOT B4GALT1 KLF13 HSPA13 NTNG2 RP11-350G24.2 TAS2R6P FLNB FOXK1 RP11-17P16.2 AC093162.5 GBP1P1 PPM1N SPATA31F1 CCNY ATP11B PLXNA2 TBC1D9 MIB1 ATP13A3 MDGA2 PAK5 OCRL
NDRG1 SRSF4 SERP1 SETD7 C22orf23 RP11-613F22.6 GLUD1 AHNAK KLHL30 IPO7 P2RY13 IGF2R TIPARP AMER3 DYM NUFIP2 TRAPPC10 EXT2 MAFG GNA13 STRN NEO1 RP11-82K18.2 CNOT1 TBC1D3C
TXNIP PPP1R15A CDC42EP5 ITPRIP TCEA1 OGFRL1 EIF4G2 FOXO3 CD3G MYC FUZ COX7A2P1 WASF2 AC004386.4 NCK2 DYNC1H1 DDI2 SUZ12P1 ANO6 CDO1 ZSWIM1 GFPT1 TRIM72 ARHGEF34P ETS2
FAT1 PCDHAC2 UBE3C FOXB1 PPP4R3B HIVEP2 ARHGEF28 TAT XPR1 RAPH1 CPD TNFRSF10C GPR35 NFKB1 ASB1 GAREM1 RP11-718M20.5 KIF5B BACH1 HSPA9 STK39 GALNT3 RCOR1 RHOT1P1 RP11-490H24.5
FBXO21 CAPN2 SMCR8 RP11-507M3.1 USP25 RNF169 MAPKBP1 ME2 MAN2A1 CDC42BPB CACNA1A CAPRIN1 ARPP19 SUN1 MARF1 FBXO30 PLEC KXD1 IGIP RP5-875H3.2 DIP2B WASL MED13P1 DPP6 PPP1R18
RELL1 MAOA WDR82 OTUD4 USP12 NBR1 CDKN1B ZNF688 PKP2 BEND3P3 CACNA1E TNPO1 ITGA3 AVL9 GCLC PLK2 FOXJ2 AC008686.1 FAM20B LRRC8C CLTC MTA2 SP1 ETF1
